# ATP:ADP adenylyltransferase activity

Organism: Aspergillus nidulans FGSC A4
Source: Gene Ontology annotations
Aspect: molecular function
Evidence codes: IEA electronic annotation

Catalysis of the reaction: ADP + ATP = phosphate + P(1),P(4)-bis(5'-adenosyl)tetraphosphate.

Genes annotated directly (2):
- ANIA_01498 (putative bis(5'-nucleosyl)-tetraphosphatase): enables, IEA
- ANIA_05855 (putative phosphorylase): enables, IEA

Identifier: GO:0003877
Parent terms: is a adenylyltransferase activity
